Organism: Xenopus laevis
Source: Alliance of Genome Resources disease annotations
Evidence codes: IEA electronic annotation

Associated genes (4):
- cfb.L (complement factor B L homeolog): marker via orthology, IEA based on CFB (Hsa)
- c3.S (complement C3 S homeolog): marker via orthology, IEA based on C3 (Hsa)
- c3.L (complement C3 L homeolog): marker via orthology, IEA based on C3 (Hsa)
- cfb.S (complement factor B S homeolog): marker via orthology, IEA based on CFB (Hsa)

Further genes annotated to more specific terms (25):
col1a1.L col1a1.S cxcl8a.L cxcl8a.S fas.S il10.L il10.S il4r.L il4r.S il6.L il6.S maml1.L maml1.S muc2.L muc4.L muc4.S muc5ac.L muc5ac.S tlr2.L tlr2.S tlr9.L tnc.L tnc.S tnf.L tnf.S

Disease: conjunctivitis
A conjunctival disease characterized by an inflammation of the conjunctiva, the outermost layer of the eye and the inner surface of the eyelids.
Identifier: DOID:6195
Synonyms: conjunctivitides
Parent terms: is a conjunctival disease
Child terms with annotated genes: chronic conjunctivitis (11); keratoconjunctivitis (10); bacterial conjunctivitis (8)
